Organism: Mus musculus
Source: singleCellBase
Tissue: Kidney

Markers, PMID 31118232 (4):
Wnt11, Gata3, Ret, Wnt9b

Markers, PMID 31118232 (4):
Wnt11, Wnt9b, Gata3, Ret

Markers, PMID 31118232 (4):
Gata3 Ret Wnt11 Wnt9b

Markers, PMID 31118232 (4):
- Gata3 (GATA binding protein 3)
- Ret (ret proto-oncogene)
- Wnt11 (WNT family member 11)
- Wnt9b (WNT family member 9B)

Markers, PMID 31118232 (4):
Ret Gata3 Wnt9b Wnt11

Markers, PMID 31118232 (4):
Wnt9b Wnt11 Ret Gata3

Cell type: Epithelial cell, Kidney
Subtypes: Ureteric epithelium
Papers: Single cell analysis of the developing Mouse kidney provides deeper insight into marker gene expression and ligand-receptor crosstalk
